# RBX1

Organism: Homo sapiens
Source: miEAA, miRTarBase mature

microRNAs (13):
- hsa-miR-188-3p
- hsa-miR-194-5p
- hsa-miR-2276-5p
- hsa-miR-3136-5p
- hsa-miR-4439
- hsa-miR-4513
- hsa-miR-5187-3p
- hsa-miR-642a-5p
- hsa-miR-6855-3p
- hsa-miR-6857-3p
- hsa-miR-6875-3p
- hsa-miR-6892-3p
- hsa-miR-92a-3p
